Organism: Xenopus tropicalis
Source: Gene Ontology annotations
Aspect: cellular component
Evidence codes: IBA biological aspect of ancestor; ISS sequence or structural similarity

Genes annotated directly (3):
- bdp1: part of, IBA
- brf2: part of, ISS
- dlx4 (distal-less homeobox 4): part of, IBA

GO term: transcription factor TFIIIB complex
A transcription factor complex that is involved in regulating transcription from RNA polymerase III (Pol III) promoters. TFIIIB contains the TATA-binding protein (TBP) and two Pol III-specific proteins, B'' and BRF.
Identifier: GO:0000126
Parent terms: is a RNA polymerase III transcription regulator complex
